# cellular response to stress

Organism: Bos taurus
Source: Gene Ontology annotations
Aspect: biological process
Further genes annotated only to more specific terms: 954
Evidence codes: IEA electronic annotation

Any process that results in a change in state or activity of a cell (in terms of movement, secretion, enzyme production, gene expression, etc.) as a result of a stimulus indicating the organism is under stress. The stress is usually, but not necessarily, exogenous (e.g. temperature, humidity, ionizing radiation).

Genes annotated directly: involved in, IEA (13):
BID, CHEK2, DELE1, TRIM32, PARK7, MAP2K4, BAX, KAT5, DERL1, STUB1, METTL1, ULK1, OMA1

Identifier: GO:0033554
Parent terms: is a response to stress; is a cellular response to stimulus
Child terms with annotated genes: DNA damage response (504); cellular response to starvation (104); stress-activated protein kinase signaling cascade (7); neuron projection regeneration (5); cellular response to heat (30); response to endoplasmic reticulum stress (163); cellular response to topologically incorrect protein (63); DNA protection (3); regulation of translation in response to stress (8); cellular response to caloric restriction (1); cellular response to chemical stress (126); cellular response to cold (8); cellular detoxification of nitrogen compound (4); cellular response to hypoxia (46); cellular response to fluid shear stress (12); cellular response to sterol depletion (8); cellular senescence (18); cellular stress response to acid chemical (1); response to mitochondrial depolarisation (3); integrated stress response signaling (13); GDF15-GFRAL signaling pathway (2); stress-induced mitochondrial fusion (2)
